Disease: Ichthyosis, Spastic Quadriplegia, and Mental Retardation
Species: Homo sapiens
Database: Rat Genome Database disease ontology annotations
Identifier: DOID:9000515
Synonyms: CONGENITAL ICHTHYOSIS-INTELLECTUAL DISABILITY-SPASTIC QUADRIPLEGIA SYNDROME; Ichthyosis, spastic quadriplegia, and impaired intellectual development; ISQMR
Parent terms: is a intellectual disability; is a quadriplegia; is a ichthyosis
Evidence codes: IAGP association of genotype and phenotype

Genes annotated directly (1):
- ELOVL4 (ELOVL fatty acid elongase 4): IAGP from ClinVar; IAGP from OMIM; IAGP from ClinVar PMID:11138005; 3 more
